Disease: blindness
Species: Rattus norvegicus
Database: Alliance of Genome Resources disease annotations
Description: An eye disease characterized by a lack or loss of vision.
Identifier: DOID:1432
Synonyms: acquired blindness; amauroses; amaurosis; complete blindness; hysterical blindness; legal blindness
Parent terms: is a eye disease; is a Vision Disorders
Child terms with annotated genes: Norrie disease (2); color blindness (10); Deaf-Blind Disorders (30)
Evidence codes: IAGP association of genotype and phenotype; IEA electronic annotation

Associated genes (11):
- Pnpla6 (patatin like domain 6, lysophospholipase): implicated via orthology, IEA based on sws (Dme)
- Mmp1b (matrix metallopeptidase 1b (interstitial collagenase)): implicated via orthology, IEA based on MMP1 (Hsa)
- Aipl1 (AIP like 1 HSP90 co-chaperone): implicated via orthology, IEA based on AIPL1 (Hsa)
- Vsx2 (visual system homeobox 2): implicated via orthology, IEA based on VSX2 (Hsa)
- Atp5if1 (ATP synthase inhibitory factor subunit 1): implicated via orthology, IEA based on atp5if1a (Dre)
- Slc7a14 (solute carrier family 7, member 14): implicated via orthology, IEA based on Slc7a14 (Mmu)
- Myo15a (myosin XVA): implicated, IAGP (Myo15a<ci2>) PMID:21479269; IAGP PMID:21479269
- Pnpla7 (patatin like domain 7, lysophospholipase): implicated via orthology, IEA based on sws (Dme)
- Aqp4 (aquaporin 4): implicated via orthology, IEA based on AQP4 (Hsa)
- Mmp1 (matrix metallopeptidase 1): implicated via orthology, IEA based on MMP1 (Hsa)
- RGD1559545 (similar to ATPase inhibitory factor 1): implicated via orthology, IEA based on atp5if1a (Dre)

Further genes annotated to more specific terms (42):
Ush1c, Pcdh15, Gnat2, Prps1l3, Fzd4, Cdh23, Myo7a, Prpsap1, Hars1, Opn1mw, Atf6, Timm13, Cnga3, Cib2, Ush2a, Whrn, Zmat2, Bdnf, Timm8b, Wfs1, Arsg, Opn1sw, Prpsap2, Pitx2, Timm8a2,
Pde6c, Slc4a7, Prps1, Timm8a1, Tyr, Pdzd7, Cngb3, Timm8a1-ps1, Espn, Pde6h, Ush1g, mt-Nd1, Clrn1, Cisd2, Adgrv1, Hars2, Ndp
